Organism: Homo sapiens
Source: TFLink, small- and large-scale evidence (part 1 of 2)

Targets (5385):
MTOR, AQP1, LRRC61, LRRN4, ABCB9, ZNF384, CISD1, CETN3, CMTR2, TNK2, AKR1A1, PPP2R5C, AAMDC, EIF4G2, GMFB, HNRNPA2B1, PHACTR4, ZNF345, CLN3, ZNRF2, TARBP2, VPS33B, FMN1, CMTM3, HERPUD2,
PLEKHA3, MFSD8, PSTK, CDC42BPA, ERAP2, ENKUR, SLC35A5, PRR7, NEDD4L, ABCB1, PCLAF, NPM1, USP48, METTL8, SRRM2, ZNF34, NOP10, MTTP, SPRED2, SCAPER, INPP1, CARD10, CAMKMT, HAS1, PSMF1,
ISOC1, TAP1, SETD3, TRAPPC13, PPME1, KIZ, PTPRJ, CLTA, PBLD, ETV3, EXOSC2, NADK2, DOCK5, SMIM10L2A, TM2D1, GALT, ADAMTS19, RPL18, SCAMP5, MRPL35, TYW5, CCNL1, ULK4, EIF5B, SHANK2,
C1orf198, GABRP, RNF187, KLHL29, SERPINH1, STRN3, EFCAB14, YJU2B, GPR161, NDUFC2, RPS11, RNF10, TFIP11, ENOSF1, PDE12, CFLAR, IP6K2, RSRC2, MB21D2, KMT2D, MED24, VTA1, TPBG, ASAH1, NF1,
KCTD3, TM7SF3, NCAPD2, TOMM34, CPLANE1, MICAL3, SOCS5, MYLIP, SEMA3F, ADGRA2, OGFOD1, KIF18A, TEPSIN, ZWINT, CC2D2A, DNASE1L3, EIF4A2, LDHA, PSIP1, SNAP29, BLOC1S6, RTN4RL1, RDX, MTARC2, ELOVL5,
HTR5A, AFG1L, IL5, ZNF808, HERC5, GFM1, TSPYL4, AKT1S1, LMO7, XPNPEP3, NUSAP1, SLC38A1, CDC42EP5, MYO9A, BECN1, DNAH6, ARRDC2, CTR9, PLEKHJ1, MIB1, FGFR1, CSNK1A1, ARHGAP10, DLG1, KANK1,
SP5, SERTAD3, DYNC1I2, FLYWCH1, SLC25A14, KCTD16, ALS2, EPS8, DPP4, SLC35E3, TRAJ7, PIK3IP1, NBEAL1, IL18BP, CC2D2B, C19orf48P, RUSF1, TMED2, DHRS13, NUFIP2, MTRR, FGF2, ABCC1, CMTR1, HLA-DMA,
COG8, RPL23A, CCDC43, GAL3ST4, MSTO1, PNPLA8, CITED2, IL10RA, MMP24, MPV17L, CFAP298, CDKN2A, IFTAP, IFT70B, CUL3, TRIM34, ZNF800, BCL2L11, LDLR, CCND1, MFSD1, DIS3, MTF2, ADGRG1, CYTH2,
SLC38A12, KCNIP3, STYX, RCBTB1, BBX, KDM3A, LIN9, TBX3, RPL37A, ATAD2B, RFX6, RCOR3, HNRNPUL1, TRAPPC9, LYPLAL1, TSPAN13, DCTN4, ECPAS, TMEM139, CCNB1, BPIFC, PAX3, CNOT10, HADHB, DNAI3,
KIAA1217, SLC10A7, PTGES3L, TBC1D32, POFUT3, SESN2, PIGL, CCNB2, OXCT1, FBH1, FCSK, SCRT2, PLEKHA4, TAF9, RHBDF1, POLR3A, E2F6, PDE3A, NHSL1, LARS1, STRN, LEPROT, MROH1, ZNFX1, RPSA,
GLIS3, CCDC127, ZNF827, CRIM1, REXO2, TBL1X, IBTK, CAV1, PPP1CC, ETV1, GRK3, ADHFE1, PCDH7, ATF7-NPFF, ARPIN-AP3S2, CENPE, DFFA, KMT2C, HEXIM2, WDR37, ZFP36L1, PPP1R12B, PER1, PWWP2A, GPATCH4,
STK24, LEPR, ITGA7, TIMM44, THAP12, ARHGEF9, TUBA1B, CDC5L, NUP58, PITX2, RPUSD4, PLS1, OS9, PAPOLG, TXLNA, OSGIN1, ZHX3, CAPZA2, QNG1, ATP6V1F, TIAM1, APTX, NCOA7, IFT57, SZT2,
UGGT2, ZFAND6, C1orf74, DCP1A, CCNT2, KLHL32, PEBP1, IFI27L2, SUMF2, LPL, LRMDA, ZNF521, IFRD1, TAF5, COMMD9, ARFRP1, MIEF1, PCNX2, CUTC, ISG15, CNNM2, NDUFA11, WASF2, RPS6KB1, CNTRL,
JAM2, PPP1R1A, CNTNAP1, ARL5A, NLRC4, PPA1, COG3, DDX5, KLF14, ZFYVE26, CNOT4, LANCL1, CASP4, PSMA5, NEMP1, EIF1AD, CRYGN, KIFC3, SMG5, DHRS1, CACNA1C, TWF2, NSL1, ANKRD16, IPMK,
ARPC5, DLX2, PSMD7, UCHL1, ABCA4, GNAO1, DCHS1, RPS13, EPAS1, LIMS1, NUDCD3, KLK10, MAT2B, HP1BP3, ZNF410, ARF4, TEX55, DYNC2I2, ARID4A, EEF1B2, ANKRD37, MYADM, NAA40, LIN37, AP1S1,
NEK11, TAS2R14, POM121L2, PRRC2C, METAP1, EEA1, ZNF281, ACP2, WNT10B, TBC1D15, LRRC8D, ZNF385A, NOSIP, CCL4, WDR11, CCT4, ENSA, SNX14, TNFSF15, IDH3G, TMEM100, GOLT1B, MRPL1, BMPR1B, RPS27,
IFT74, NPRL3, LIN7C, IQSEC1, AGPAT3, POU2F2, PEX14, PGM2, WDR41, SMARCB1, ZNF235, SHB, FBXL17, PICALM, PVRIG, KREMEN1, MSR1, EPHB4, TP53BP1, SMIM14, TUBB2B, FAAP100, CWF19L1, RNPS1, CNTN2,
C1GALT1C1, ARHGEF37, CDK2AP1, NRTN, POLA1, NR5A2, PDE8A, PSME2, H6PD, TAC1, TMEM167A, COA5, C9orf72, BDH1, ATP6V1H, UBE2S, PHLPP1, SORBS2, MED25, ADAR, IDNK, FAM168A, ZNF503, NASP, NCBP2AS2,
DNMT1, HDGF, RIMS1, RANBP3L, TTC12, TMEM14B, ATXN2, ZBBX, PPP3CA, FNTB, CDKL3, WDR17, CLHC1, SCP2, CNOT2, CNTN1, PTK2, MMAA, ACOT7, MEAF6, RTN4IP1, NUB1, CR2, GSPT1, DUSP2,
NRXN3, DIPK2A, MPZL1, RBM33, FDXR, SESN1, DPP8, BNIP3L, SAMD4B, BABAM1, PLCL1, BMP4, MARCHF4, MED13, PPP5D1P, G3BP2, TENT5A, SGTB, MARVELD1, DLD, CAND1, NR3C2, COPE, EIF2A, ABHD12,
MFSD12, ACBD5, XYLT1, OSR2, TMCO1, NOPCHAP1, MAIP1, PA2G4, GREB1L, ATL2, NCOA2, GDF15, CD99, NXN, MEIS2, TSHZ2, ERBB3, SNX19, ZCCHC24, NACA, TACC3, DCTN2, SLC22A5, USP7, GNLY,
ARPIN, ATXN7L1, SPIN1, VGLL2, RIOK2, NSA2, FAM124A, DPYSL3, MYO15A, CDKN1C, TUT7, AURKC, TRIP4, ELOVL6, HSF4, MNT, FAM228B, PTPMT1, VCP, BBC3, CCDC110, MSH2, COQ6, GTF3C3, PRKCG,
NIBAN3, CASP8, PAF1, F11R, CDC27, ATPSCKMT, COPS7A, MAT2A, PTOV1, ATP1A3, PDE7B, DZIP1, PXMP2, THAP5, LIN52, OSBPL9, YAE1, CLDN10, CRYGS, CHCHD6, SLC35E1, AASDH, SLK, MIDEAS, RABGAP1L,
PHLDB3, COPS6, EIF3E, DALRD3, SOCS1, TLN1, MACROH2A2, TGIF2-RAB5IF, HOXA3, ELP3, CAP2, URB1, C19orf33, AGPS, DDX25, RASGRF2, PAFAH1B2, KIAA0408, SOCS6, CES3, BCL9, CCDC159, ATP6V1A, ZSCAN2, FBLN5,
CASK, DMRT3, AHCYL2, PIM1, DNAAF10, AFP, PXMP4, CRLF1, THUMPD2, SYDE2, RPA1, CDH5, PCYT1A, S100A6, C19orf73, SMARCD2, SOX8, TMPO, RRM2B, FNTA, GKAP1, BRD1, RBFOX3, RELA, C20orf202,
FOXS1, PSMA4, PDAP1, UBL4B, HECW1, FEM1A, MAP3K12, S100B, KLF5, ZNF589, P3H2, HOXB5, ERCC2, CLASP1, TRIB1, SYAP1, KCNJ5-AS1, LRP1B, LPCAT4, CCT6A, ERCC1, TPM4, IST1, KCNC3, BTBD2,
TRAK1, XPO1, FEZF1, CACNG4, CCL3, RAD18, ZNF3, ARHGAP31, HEXA, ZSCAN20, LSM4, TMX4, MAP3K5, ZNF438, TES, SCAND3, USP32, GABPB2, PNPLA3, STK17A, H2BC15, TTC21B, GDNF, ATP6V0B, GSAP,
TMEM150A, MRPL41, CKLF-CMTM1, EDARADD, AMER1, TM9SF3, PACSIN2, XPO4, COX18, TMEM216, ARHGAP18, MIPOL1, MND1, PLK1, ZBTB37, ISG20, IRS1, AFDN, METTL25, ATP6V1G2-DDX39B, SRA1, RPL17, SULF2, NOVA1, GINM1,
GALNT3, UBE2C, JMJD1C, XIAP, TCF7L1, INO80D, DGKG, AMMECR1, EXTL3, CKLF, SCYL3, ALCAM, METTL5, MCMBP, TOR1AIP1, MORN2, CSNK2B, RPL8, RNASE11, VPS36, CHD3, STIM1, CCDC112, UBTF, VIPR1,
MORN5, DROSHA, SLC4A5, PCDHB7, RNASEH2C, DMAP1, TK2, ITM2C, ITGAE, NUDT18, SLC25A25, PTDSS1, L3MBTL3, AGPAT1, HNRNPH3, ZSCAN31, TNR, SKA3, MAGI1, RNFT2, HNRNPAB, TENM4, TRIM6, OCIAD1, PKIA,
IDH1, CORO1C, ATP1A4, DDR1, CLEC16A, ZNF354A, PHF21A, UBXN2B, IFI6, MYO3A, ZNF680, GALNT4, MPG, NRN1, ATP5PB, BRPF1, SENP3, TMEM265, FBXL5, KLHDC9, PCDH9, ECHDC1, GSTA4, LYNX1, PRSS35,
PPIH, PNRC2, ADH1B, BICD1, PDGFB, UBE3C, EFCAB7, RIMS2, TIMM21, ZNF571, LNX2, ASPHD2, GIPC1, DRC4, ATAD5, TAFA2, MARCHF9, CUEDC1, CDH10, PHC2, DDX42, FBXO17, OGA, TXNL1, IVNS1ABP,
NFKB2, ACACB, CCL25, SPC24, ADAMTS1, PLD5, DNASE1, NSRP1, PLXNA2, NFU1, SCNM1, MYL12B, CCDC122, PRRT2, HNRNPA3, BAZ2A, YBX1, ORC1, ZC3H7B, COG6, ZNF484, KIF15, RGS20, SNRPB, RSPH1,
C3orf86P, LSM10, UBE2B, TESK1, NUDT4, NDUFA9, SPG11, SMIM10L1, CNOT12, ARFGEF2, GFI1B, EXD1, CFB, SLC9A1, SATB2, RHNO1, ASIC3, SUGP1, GTF3C1, GNB5, EPB41L1, DAP3, INHA, BLZF1, PHTF2,
KRABD3, RFX1, FAM161A, CSTF3, CDKL1, PJA2, LYRM4, NOD1, CCDC167, PYGO2, SYTL2, LUC7L3, PAK1, LARP1, XXYLT1, SHISAL2B, ARHGEF28, LIG4, UBE2L5, LEMD3, RNF13, CATSPERG, C1orf54, KCTD18, METTL16,
PSMB3, AMPH, MMP13, ETS2, DISC1, GCFC2, PPP1R13B, RPS19, LYAR, CWC22, LRR1, CSKMT, SMG1, CHPT1, SYT3, MLH3, ANK3, CIC, TRA2B, TTC8, RABGEF1, PPIE, RC3H2, HYI, ASAP1,
LDHB, LIMD1, MARCKS, EIF4H, ZNF524, NMI, MARK1, BRWD1, RALY, OSER1, NIPSNAP2, MANBAL, SUV39H2, ARHGEF33, TMEM121B, ATG16L1, OGDH, PAX6, AKAP10, DUT, PKD2L2, GDF11, B3GNT8, ARHGAP28, FBXO9,
PLD1, SND1, NSUN4, SVEP1, MKLN1, CCNI, EP300, METTL9, SNU13, NRSN2, ATP7B, CNIH1, KNTC1, NOX5, SLC6A6, WDCP, ESD, SRF, ACADVL, FABP2, H2BC18, BAIAP2, FAM167A, VAT1, PAX2,
AP4S1, TMEM94, GCNT3, NUMBL, MZT2B, LIF, FTSJ1, ANKRD42, PAPPA, P3H3, COL21A1, C4orf33, PPM1E, ZBTB14, NAP1L1, HS2ST1, NAB2, GPN1, SSR3, TMBIM4, IFI44L, ZNF518A, KDSR, NRDE2, EIF2AK1,
FDPS, DLL4, PHPT1, RPS5, NOL11, NCR3LG1, MAPK8, VCL, SLC35F5, UTP15, ARHGEF6, FOXC2, TMEM229B, BTBD3, HIVEP2, UPF3A, ARHGAP17, CDV3, COQ3, CD47, C5AR1, BCL9L, UGT1A6, ACIN1, HLA-DQA1,
TMC6, AKAP3, ADH6, KLF6, GDI2, ELMO1, NFIA, MAEL, HINT2, CNOT11, RERE, NRGN, SIRT7, VCPIP1, KDM2A, PLA1A, RNF207, TC2N, ZNF576, PRKAA1, TSHZ1, SEMA6C, AEN, SYNJ2BP-COX16, CEP41,
DNAJB6, BHLHE41, PTHLH, TSKU, SMU1, KCTD1, EFEMP1, EYA4, GPR19, VGLL4, CELF1, MPV17L2, HHAT, PKP4, IGSF8, EIF3M, KLRD1, PFDN1, MASP2, B4GALT6, SMIM30, UBE2A, ZNF391, LMF1, ZNRF1,
CACNB2, PARP3, NOP16, TGFB3, STARD10, DENND2D, CAMK2N1, THNSL1, WDR73, BDP1, RAB27A, ANKMY2, REST, RPL35, ZC3H15, FRMD4A, CCDC18, KIF18B, EFHB, SEMA5B, RFESD, RPL27A, IL5RA, SH3BP4, ATP11C,
SERP1, C8orf44, TM4SF4, VPS13C, TUBA1A, SP1, VEGFA, UPF2, TOPORS, SRRM4, ARL6IP6, LPCAT3, TMEM45A, BOLA1, SLFN12L, HNRNPA1, CDK8, LRP6, SRGAP1, PRSS16, KHDC3L, CTDSPL2, FAM177A1, NUP155, IFT46,
DLX6, FKSG49, SLC13A4, NKAIN3, RAD17, KRT10-AS1, DCAF7, PFKM, ATF2, FBXO45, SPECC1L, ALKBH7, TSLIG1, KANSL1, INO80, TMEM182, PSPH, ZNF462, MS4A8, ANKS4B, IARS1, NAPG, CERS2, DBF4, SLFN12,
BRAF, CERS5, GPC6, CTNNA1, TSPAN3, ENAH, SMARCD3, HELLS, FOXD1, NUMA1, VPS13D, COL14A1, ACTN3, PPP1R11, PCTP, ARPC2, CFAP58, TDRKH, CHP1, EIF4ENIF1, LSM14B, ZFR, GALNT8, MYEOV, DGCR8,
COL4A5, AKR1B1, CABP1, SETDB1, SRI, AMIGO2, GRAMD1B, GRWD1, MYL6, CDCA7, RRAGC, BNIP1, HIVEP1, C8orf76, HIRIP3, CYCS, RBCK1, DKK2, TRIM36, GPAT4, PRRT1, COTL1, TRIM25, ZKSCAN3, ARHGEF38,
STARD4, SLC30A5, TNFRSF1A, ZNF639, ATP5MJ, CCDC178, KIRREL1, NAA38, SLX9, SLC60A2, SNX8, STX12, RUBCN, DHX15, FGFR2, MCUB, TMEM201, C2CD2, GRIA2, OSTC, SERF2, MYO1E, ANXA7, ATP11B, DCLK1,
ACSL3, ZCWPW2, C18orf32, SSRP1, TNFRSF10A, BIN3, HEXD, IFIH1, VAV2, WDR43, SMIM20, AGO3, PROZ, WDR81, EFNB1, MARF1, MAP3K8, MVK, TOLLIP, DPY19L4, RFTN2, WFDC3, PINX1, ZNF592, AP3B1,
TLR5, NPR1, NSMCE3, FHIP1A, SART3, LRRC4B, DNAJC25, CAB39L, GEN1, PCBP2, ZCCHC7, HIGD2B, PRPF4, TRIM56, FAM186A, CD4, DDX39B, CDH12, SLC25A32, SEM1, RIN2, RBM18, CDK5, DENND4B, POMZP3,
ASB8, CFAP206, PRPF38A, MRPS31, DEDD, DEPDC5, TRIM32, SKAP1, TMEM116, LPP, CDIPT, TRABD2B, FOXP4, ACACA, CD2AP, N4BP2, NLGN1, CNBP, AMD1, PPIA, PSMD9, TUSC2, TCAIM, GSTCD, LY6E,
HNRNPK, LENG8, CDKL2, CA13, PEX11G, PDLIM7, ZNF460, UBE2E3, SAP30, SEC22A, AGAP3, TRIM41, HIVEP3, COLQ, STOML1, GRHL3, GCSH, HOOK1, JMJD6, PTPRB, MARVELD3, HES2, SMIM8, TRAPPC2B, WIPF2,
RUMY2, STARD6, TLK2, XAB2, SHQ1, SMC6, FARS2, ZNF771, HOXC11, ADISSP, BDNF, HOXA10, CNOT7, FXR2, SPG7, WDR74, ENO3, DNAJC27, SLC44A3, SLC45A4, SNCA, CEP295, PEX12, RABGGTA, RASL10B,
STK40, NAA15, ST3GAL2, SLC27A6, CEP350, RBM39, LSR, TMEM256, PTGES3, RRM1, FAAP24, MIF4GD, WDTC1, TGOLN2, NAXD, SNX18, C9orf78, IGF2BP2, ADGRL2, PCDH1, NHEJ1, HSPA13, SLC29A2, SRBD1, EIF2AK3,
PROSER3, FGL1, M6PR, CAPRIN2, CYLD, RASSF4, ZFHX3, SKP2, MAGOHB, RNF115, MRPL54, TCF7, NIN, KCNJ15, CHD4, GTSE1, TMEM259, NOTCH2NLA, SEC22C, MICALL1, ANGPTL4, BUD31, DRC7, ITGB3BP, IL20,
KIAA1671, RHBDD1, TCP1, GRIK5, CREBRF, MRPS12, PRICKLE2, HAPLN4, GATA2, TYR, CHRNA10, PLSCR4, SRSF11, PLEKHM1, ZNF143, FHDC1, SGO1, CCNF, HAUS2, TRBV20OR9-2, SRRT, ABCC11, TINF2, TMX3, TMT1A,
DUSP19, MIS18A, MGME1, ENO2, DNAJB9, RPA3, PDZD8, WNT3, SMYD2, AOPEP, CFAP61, KMO, TIMM22, RIT1, TRMU, ARL6IP1, TPST2, FSIP1, PCNP, MAPDA, GCSAM, LRBA, APP, N4BP2L2, PROCA1,
SRP54, SPINK4, ABCG2, SPATA32, PARN, ZC3HAV1, PSMB10, WARS2, DTNB, LEF1, FADD, SMIM43, TMBIM6, CATSPER2, MRPL4, LAMTOR5, LRRC8B, AK6, TLE3, ZBTB18, POLR3GL, DENND4A, CBLB, ATP5PF, RGS3,
RRP1B, EML6, STIL, ADTRP, PDE2A, CCDC28B, CHAMP1, IRF2, ZSCAN26, PREPL, PCNX3, SORL1, CCNJL, USP28, SRSF1, HK1, SMARCE1, TOP2B, MRPL51, BMP1, GPN2, SPICE1, TMEM239, GNB4, BTAF1,
MFAP5, MGST2, LY6G6E, SYVN1, SELENOP, MTRF1, TTK, CEP63, BRD2, IWS1, GADD45B, HAS2, DCAF8, EHD2, ATAD2, TIPARP, PTX3, LIPA, PLAT, SLC35H1, DNAI4, EMB, PIPOX, ANKRD31, PPP6R2,
PHLDB1, NGRN, C1QTNF1, EDDM13, NUDT9, KCTD5, HOXC6, ACOX1, TMEM138, HM13, GPA33, VASP, FRA10AC1, MCTP2, RCAN1, PTH2, CREM, PRRG2, CAPN15, GOT1L1, SAR1A, CRLF2, PLCB1, SUPT3H, MAP2,
GBP3, CPVL, NDRG2, DBNDD1, NIF3L1, GFRA2, A2M, MYO1A, CFDP1, MINPP1, ARID1A, TMEM68, SEMA7A, RPS12, DCAF5, C9orf85, PGLS, SLC27A1, GPR158, PYM1, IRF9, EGR2, MORF4L1, SUB1, HS3ST3B1,
RFFL, SLC7A2, BID, G3BP1, MTMR11, PIGN, HMGA2, CAMKK2, ZNF845, NPR3, MAP3K3, ZNF566, NBPF19, CBFA2T2, F8, KARS1, SUPT6H, PLAAT4, CDC16, CRISPLD1, SETD5, STARD3NL, BCL10, SV2C, DSTYK,
PHF5A, COL9A3, CDKN1B, ZNF785, NPHS1, LIG1, DLG2, CDC25C, SAMTOR, FUZ, ASIC1, SETMAR, ZC3H3, SLC30A10, PPP1R18, GANC, CBLL1, JSRP1, RFTN1, DBNL, UBE2V1, MMS19, METTL15, HOMEZ, SKAP2,
DMTF1, PHTF1, TLE4, HPSE, ZMYND15, RTN4, METTL23, CNTD1, HOXA13, CFL1, PDCD10, MRNIP, THUMPD3, METTL13, AACS, PRDM11, ZYG11A, TOB1, GBA1, MKI67, TEX264, ECM2, ABI1, NFYA, PRDM2,
PRH1, MPC1, SH2D5, SGCZ, LUZP1, STUM, CIPC, MAPK10, SAMD13, SARS2, RAI2, CERS6, AZI2, AMMECR1L, PDIA4, LRRC9, CHCHD2, BCL2, SAE1, HSD17B1, ZNF436, GABPA, NKX3-1, ADGRL1, CCT7,
RUNDC1, RAB25, PARP6, OPTN, RMND5A, HNMT, NAGLU, ARHGAP44, STAT6, CLPX, RANBP2, ITGA1, H2AC12, NEK6, UBAP2L, UGP2, CFAP46, ZNF747, HOMER1, SLC37A3, SLC12A1, LEMD2, DIS3L, C15orf40, USP1,
GOPC, MARCHF8, POLR3C, ATE1, TMEM59L, SPTY2D1, FAT1, B4GALT4, PRKCE, PHKG2, HMGCL, TRIM29, SH2D4B, COL1A1, FLI1, CRYBG1, YWHAG, SLC39A1, PIAS1, TNRC6A, RNASEK, ZSCAN22, H3C1, STK36, ANK1,
ROMO1, SLC36A4, ZFX, PHIP, EXOC7, ZMYM4, RPL32, MASTL, HOXD3, UIMC1, TMEM160, ATAD3C, TARDBP, RBM6, NR1D2, SMC4, UQCRB, ANKRD39, ZNF493, ASCC2, HINFP, MINK1, LYRM2, CPLX2, SLC12A2,
XPO5, DHRS7B, HMGN2, PARL, SLC16A1, GPBP1L1, CDKN2D, ALOX15, DMC1, ELK4, PAX5, CALB1, CILK1, TGFB2, DVL2, S100A2, ZNF768, HAT1, HDAC4, PPM1F, RHOC, BRD7, TNS2, STRA6, MYNN,
ISY1, POLR1D, LTBP4, PIK3CA, TPGS2, PRUNE2, FIRRM, MT-ND6, DUSP14, PFKL, ZNF224, UTP20, PLEKHA1, CUL1, ATAD1, SEC31A, MIDN, ASMTL, ZNF674, RGMB, FBL, SCRN3, ABRACL, MAN1A1, INTS6,
POU3F2, PKDCC, NAA50, SLC7A7, RSF1, IQCB1, MUC13, ABHD16A, DNAAF6, PLCE1, TUBGCP3, NARS2, PTPN2, P2RX7, SCRIB, ITGB5, RSL24D1, CPD, IFIT3, CSRNP2, ATIC, MEOX1, LGR5, SF3A2, ZBTB43,
TTC23L, FCHO2, RHBDD2, AMPD3, PTPRZ1, ARPC4-TTLL3, RBBP8, SLC25A20, LMO1, CHORDC1, SLFN5, COMMD1, RGS7, TEF, MOSPD3, PRMT2IP, PHF14, UBXN2A, SRSF7, RBMS2, SPPL2A, CIT, TYMS, SLIT3, PAFAH1B1,
GTF2H4, FAM117B, PLAC1, RBSN, HSPA1B, H2BC4, PPP2R2A, WEE1, TIMM23, THPO, ACYP1, HAUS1, ZNF532, PTPDC1, NUP98, HMGN1, LONRF3, USP11, VCF1, TOM1L1, SRRM1, PGPEP1, ATF7IP, NDC80, BRD8,
PSKH1, DNAJC21, CALM3, PPP1R3E, CCDC148, LSM8, HSPA8, EXOC3, COG5, RAB20, ROBO1, MAP3K7, FIBIN, GPS2, PLD3, ZNF701, INPP5E, TRIM44, CPS1, PPP1CB, NBPF1, TBPL1, GSTO1, ZCCHC2, KCNIP2,
FAM110C, KLHL14, FAM32A, LSM6, DPF1, PPP1R9A, FNDC3B, ID2, MANSC4, COBLL1, LRCH4, XG, UBE2M, STRIP1, TDG, RLIM, WDR89, AFF1, ATF7IP2, MS4A3, PARD3B, RHOT1, INTS9, COA1, CIAPIN1,
PPT2, EPPIN, PNPLA7, DDIT3, NELFA, AURKB, JPH1, NAPSA, PRC1, GNAL, SHLD3, RNF5, IQGAP2, SUPT16H, ACSBG2, RMI1, ANK2, SRRM5, ABCC3, ARC, THADA, PMM2, FAM241A, ORC4, NAGPA,
FGFR1OP2, RAB13, OXSR1, OBSL1, COL4A6, CREB3, POLE3, PELI2, PIMREG, NRBF2, COX16, ACTRT3, SSTR3, RAD51, PRKDC, ZNF528, SPATS2L, ZNF28, MROH8, DIO2, CA5B, ZNF766, PITPNB, EXD2, TBC1D14,
AP4B1, MRC2, CLPTM1, SHOX, ZEB2, RPL7L1, EFL1, DNTTIP2, TUBA1C, DACH1, ATP13A4, UGDH, NOTCH2, WDR49, POLR2A, PBX3, ACBD6, TFAM, TMSB4X, RAB19, GIGYF1, SLC17A5, PTP4A2, LPGAT1, AGBL5,
CARNMT1, HYDIN, CTC1, ZDHHC2, MIGA2, DNA2, ARL5B, BCAR1, GDF5, SNRPF, EPC1, TBX1, EIF3A, NUP62CL, VGLL3, C4orf36, CAMK2D, PSMB9, PPP5C, TFDP2, KCNN2, POGLUT3, PLA2G6, ARG2, ATP23,
DNAAF5, STMN3, NR2F2, SEC24D, EGLN2, MATCAP1, TMEM167B, CHN2, SMOC1, SLC26A1, POGZ, RRM2, AMZ2, GTPBP8, MAP1LC3A, ADPGK, NCAPG, INO80E, COXFA4L2, MRPL46, AJUBA, GPRC5B, SSX2IP, TTBK2, FAM169A,
CNKSR2, GCN1, TRPC4AP, ANAPC13, SLC11A2, EMC7, MACO1, BAX, NPAS3, TPD52L1, ACTR2, EPHA4, NDUFAF3, CNOT3, MECOM, CARM1, KRTAP4-9, ARMCX4, RPL24, YIPF7, HNRNPD, POM121, AUTS2, LTAP1, TANGO6,
NDUFAF8, NTF3, LRP2, GXYLT2, CHSY1, MRPL53, NAT9, TBC1D17, SLC51A, MRPL30, CXCL16, CEP95, PGRMC1, EAF2, PKD2, NCSTN, GAP43, PEX13, NEK8, TXNRD1, IRS2, PLEKHF2, CPT1C, SPRY1, ARHGAP32,
KIF3A, PSMD3, RASSF5, SELENOI, ZNF114, ANKRD66, ZNF526, ZKSCAN1, ERBIN, VPS51, CTPS2, MAST1, FIBP, SLC2A14, ZNF862, SETDB2, UBA7, KMT2A, NR2F1, HDAC5, CISD2, CDC14A, DTL, KIAA1328, CTNND1,
MBIP, MOAP1, RPL10, GPATCH11, HOXA2, SEMA3A, MTHFD1, ZNF687, PNPLA1, GINS2, HSPA1A, NBPF12, SMARCA5, ETFA, BANF1, GEMIN6, KLRK1, MTCL1, TBC1D22B, BTG1, PLEKHG1, IRF2BPL, MITD1, LAMTOR2, TSTD2,
NMUR2, TTC19, ALDOC, PPP1R3D, SEC23B, NIPBL, BDKRB2, TMC4, DACT1, KCNH8, FOXM1, IFNA8, ARHGEF11, PAWR, COPA, LAS1L, PPP2R1B, ASF1B, TIAL1, GMEB1, ACYP2, CKB, MMUT, GSE1, ZFYVE1,
MSANTD2, NFIB, ATP5F1A, MCCC1, FCRLB, CYFIP2, INTS13, AVPI1, PDXP, RPF1, NUDT21, PIK3R2, IVD, ZFP91-CNTF, SERPINB5, GOLGA5, PGBD3, GTF2H2C, ISL2, HDDC2, TIMM23B, FZD1, MTBP, ELL3, PGAP4,
STK4, NME1, CDC40, PAXBP1, ASPH, ACO2, ATP6V1E1, PAPSS2, EHBP1, DLG4, TAPBPL, SOX7, APOL3, ADGRF3, PLPPR2, CHD8, ATF5, BBS4, ING1, PMS2, CAPRIN1, MVP, MPRIP, CNKSR3, ERI2,
TFAP2A, ATF7, TRMT1, WDR62, GNS, SH3RF1, MRTFA, CSAD, SUGP2, EIF4A1, PAM, EMP3, ETF1, HNRNPC, HAX1, IQSEC2, MT-ND3, ZDHHC7, OSTM1, OCIAD2, RAB30, HSD17B12, PPP1R14A, YBEY, STIP1,
WBP2, FLAD1, EXT1, PSMG4, ZMIZ1, DNAAF3, TMEM253, IFIT1, DNAJC6, JOSD2, GCHFR, FOXN2, MRPL48, INHBE, STAM, ARID2, GOLIM4, SCPEP1, ATG10, TAB2, CARS2, LAMTOR4, TMEM217, PRPF38B, SMAD4,
HDAC1, OGT, APLF, SLC35F2, SFPQ, CHST7, TPGS1, MICOS10-NBL1, TPP1, PPP1R12A, QTGAL, PARP8, GDAP1, HTATSF1, FGFBP3, ORC2, GAPDH, CHCHD5, SHTN1, EOGT, ANP32E, ZKSCAN5, ART3, WDR53, MARCOL,
LBX2, UST, PTMA, PSMD4, MPPE1, TMEM126B, SLC36A3, ARF5, CREB5, AFF3, B9D2, USP22, AP2A1, JCAD, MDGA1, NUDT4B, RSL1D1, KSR2, RHOD, ROBO2, SRFBP1, MYBL1, BBS12, ANKRD34A, GPAT3,
TAF6, USP3, RUNX1T1, AP3S2, ANKRD17, SNUPN, CLK3, CACYBP, THAP2, CKAP2, SLC39A14, CREB3L4, ELOF1, TRA2A, MBD5, ABHD4, KICS2, ZNF621, TLCD3A, TRIM52, WBP1, SMAGP, TENT4B, PCBP3, PPP6R3,
CHRNA7, MAPK1IP1L, ARMC6, FBXO38, CALD1, BAG3, DBN1, SOX2, ACTN2, PDZRN3, ASH2L, SFT2D2, CIRSR, E2F3, TBL2, MAX, MYCBP2, TMEM123, USP40, PLAC8, GAB1, MRPL13, ZNF213, ZNF613, GABBR1,
C1orf159, NUDT17, CALM2, EVI5, PCIF1, SLC2A12, SLC25A45, TUBGCP5, STX17, E2F5, STC2, SHH, PRDM8, STX18, ANXA2, RPL5, ECT2, LRRC46, FBXO8, BMI1, KSR1, DHX8, TGFBI, RORB, CEPT1,
MAN2C1, TNKS, BUB1B, CDKN2B, NR4A2, PPIP5K2, PHYHD1, UNK, TRGV9, VRK2, SH3BP5L, KIDINS220, DHRS3, CYB561A3, MDC1, ATP2C1, BIRC2, INTS12, SGK1, ZNF775, EFHD1, ZNF106, ASPHD1, CTSB, ANKRD40,
DKKL1, ASTN2, ACTR3C, ZFP91, PIKFYVE, STAP2, ABL1, FZD2, ITPR3, CDH18, HSD17B6, USP54, ERN1, SH3GL1, PDCD4, HYCC1, DENND4C, TCEAL6, LCA5L, TMTC4, SEC23IP, SGMS1, AP1G1, SV2A, PIK3R4,
ZNF320, TMEM200C, RARS1, SLC35F3, ZNF276, ABCB8, FIGN, LGALS3, DMKN, AIMP2, CDIN1, ILF3, UNC50, GNG11, SDSL, MRRF, RNF213, TRAPPC8, SH2D4A, G6PC3, KRT86, GUCD1, NALF1, ANXA4, UTP18,
MRPL20, POGLUT2, MAN1C1, CYP19A1, NECAP1, LAMB1, SLC33A1, IRGQ, GOLPH3L, MSX1, RPS29, MBD4, FAM216A, SLC16A2, HSF2BP, PNO1, STK17B, KCNA6, MYH11, CYSLTR2, SYNE1, CTBP2, ADAM15, FOXD3, BTN3A2,
EBP, HMCES, HSPG2, VPS50, RRAS, CEP83, RHCE, PPP1R3C, RAB7B, C11orf71, TSPAN12, ZNF644, SLC37A1, CCDC32, PRR11, IGF2BP3, POC1B, NR1H3, NOL4L, ADORA1, MAL2, FRMD6, MICB, DENND2B, PNPLA6,
PI3, HEBP1, FBXO24, MYL12A, RTL5, PLP1, SLC41A1, TERF2, RBPJ, CDC23, MRPS28, IRX5, IRGM, FUBP3, SVOPL, SCARB1, MAB21L3, GORASP2, ODAD1, KBTBD11, IFT56, MT2A, RUFY1, KDM6B, TARS2,
XPNPEP1, RIC8A, C22orf46P, CNOT1, ANKRD11, NMT1, PCGF1, CCT3, CDK17, GTF2H3, IL6, HBP1, PRR15, KLHL22, MSL2, ARHGEF3, FKRP, C1QL3, AXDND1, LOXL2, JAGN1, COG7, ZIC2, ABCC4, GARS1,
NXT2, MTA2, NR3C1, ARL8B, CER1, HIKESHI, BTN2A2, ZC3H4, CLDN7, TSEN2, COX15, ZFAND3, RAPGEF5, TRIR, SLC44A1, FNDC3A, NDUFS3, YAP1, RAB11B, HYLS1, NPNT, NIPAL2, MME, SRP68, MEGF11,
CCDC107, SLC49A4, ECH1, SOCS3, MEX3A, MPDU1, SYNE2, TBX18, HSPB6, RAB5B, RPS27L, DXO, SLC24A4, MED27, IL13, ZNF300, TNPO3, APLP1, LRRC52, MTHFSD, TMEM183A, CSNK1D, ZFPM2, TRAF7, MADD,
KMT5B, ETV4, COMMD3, MIF, TCEAL1, SOX6, PIP4K2B, CCDC97, NUP37, PSMD6, PURB, DHX40, GPNMB, RPF2, PIGB, KLRG1, INCENP, UBQLN1, PCDHAC2, CUX1, RGS2, SCN1A, PHF7, MPHOSPH10, ENDOG,
BOD1L1, ZNF428, GCA, EXOC4, MPC2, EIF2AK4, BAG6, ASCC1, CEP152, ARF3, UTP11, UQCR11, CIITA, HADHA, INPP5K, RPN1, RGS6, SELENOF, CCT8, TMEM114, APPL1, SLC16A7, NCOR2, CYGB, ATP6V1G2,
UPRT, C14orf93, HRK, SIDT1, PYCR2, PGA3, PGGT1B, CYP1A1, ANP32A, MRPL32, C19orf38, CCDC138, TMEM178A, TMEM69, DUSP16, MTERF3, ZNF292, HERC4, CLMN, USP6NL, MOG, NCKAP5L, OIP5, DNAJC25-GNG10, RCC1,
RASA1, WHR1, SSBP2, EFNA5, DERL1, PDLIM5, MTPN, DCAF16, PLRG1, SLC24A1, TIPRL, ADGRB3, MOK, HOXD11, USP2, ENC1, NEK1, GBP1, ZCCHC8, THBS4, EIF3H, PANO1, PLXND1, PKP2, OSGEPL1

Transcription factor: PRDM1 (PR/SET domain 1)
